Gene list: BMAL1:CLOCK,NPAS2 activates circadian gene expression
Species: Homo sapiens
Database: Harmonizome dataset Reactome Pathways 2014
Link: http://www.reactome.org/PathwayBrowser/#/R-HSA-1368108
Set type: pathway

Genes (37):
AVP, BHLHE40, BHLHE41, BMAL1, BMAL2, CARM1, CHD9, CLOCK, CREBBP, CRY1, CRY2, DBP, EP300, F7, HDAC3, HELZ2, MED1, NAMPT, NCOA1, NCOA2, NCOA6, NCOR1, NOCT, NPAS2, NR1D1,
NR3C1, PER1, PER2, PPARA, PPARGC1A, RORA, RXRA, SERPINE1, SMARCD3, TBL1X, TBL1XR1, TGS1
